Set: kernicterus
Species: Homo sapiens
Database: Harmonizome dataset DISEASES Text-mining Gene-Disease Association Evidence Scores
Set type: disease
Association: gene-disease associations from automated text-mining of biomedical literature
Measurement: association by text-mining

Genes (68):
- G6PD (glucose-6-phosphate dehydrogenase)
- ALB (albumin)
- UGT1A1 (UDP glucuronosyltransferase family 1 member A1)
- UGT1A6 (UDP glucuronosyltransferase family 1 member A6)
- UGT1A10 (UDP glucuronosyltransferase family 1 member A10)
- UGT1A8 (UDP glucuronosyltransferase family 1 member A8)
- UGT1A5 (UDP glucuronosyltransferase family 1 member A5)
- UGT1A4 (UDP glucuronosyltransferase family 1 member A4)
- UGT1A7 (UDP glucuronosyltransferase family 1 member A7)
- UGT1A9 (UDP glucuronosyltransferase family 1 member A9)
- RHCE (Rh blood group CcEe antigens)
- SLC35A2 (solute carrier family 35 member A2)
- PKM (pyruvate kinase M1/2)
- UGT1A3 (UDP glucuronosyltransferase family 1 member A3)
- RHD (Rh blood group D antigen)
- UGT3A2 (UDP glycosyltransferase family 3 member A2)
- ABCC1 (ATP binding cassette subfamily C member 1 (ABCC1 blood group))
- UGT2A1 (UDP glucuronosyltransferase family 2 member A1 complex locus)
- UGT2A3 (UDP glucuronosyltransferase family 2 member A3)
- UGT3A1 (UDP glycosyltransferase family 3 member A1)
- NT5C1A (5'-nucleotidase, cytosolic IA)
- PNKD (PNKD metallo-beta-lactamase domain containing)
- UGGT1 (UDP-glucose glycoprotein glucosyltransferase 1)
- UGT2B28 (UDP glucuronosyltransferase family 2 member B28)
- EPB42 (erythrocyte membrane protein band 4.2)
- ELP1 (elongator acetyltransferase complex subunit 1)
- ABO (ABO, alpha 1-3-N-acetylgalactosaminyltransferase and alpha 1-3-galactosyltransferase)
- ALDH4A1 (aldehyde dehydrogenase 4 family member A1)
- AMPD2 (adenosine monophosphate deaminase 2)
- UGT2B11 (UDP glucuronosyltransferase family 2 member B11)
- UGT2B10 (UDP glucuronosyltransferase family 2 member B10)
- CALB1 (calbindin 1)
- PLEKHN1 (pleckstrin homology domain containing N1)
- PVALB (parvalbumin)
- UGT2B15 (UDP glucuronosyltransferase family 2 member B15)
- OLIG1 (oligodendrocyte transcription factor 1)
- HAL (histidine ammonia-lyase)
- UGT2B4 (UDP glucuronosyltransferase family 2 member B4)
- UGT2B17 (UDP glucuronosyltransferase family 2 member B17)
- KLHL17 (kelch like family member 17)
- BLVRA (biliverdin reductase A)
- ATF3 (activating transcription factor 3)
- UGT2B7 (UDP glucuronosyltransferase family 2 member B7)
- DHX9 (DExH-box helicase 9)
- SLC7A11 (solute carrier family 7 member 11)
- ITM2B (integral membrane protein 2B)
- PKLR (pyruvate kinase L/R)
- MTAP (methylthioadenosine phosphorylase)
- ABCB1 (ATP binding cassette subfamily B member 1)
- PORCN (porcupine O-acyltransferase)
- NDUFS3 (NADH:ubiquinone oxidoreductase core subunit S3)
- TH (tyrosine hydroxylase)
- SLC4A1 (solute carrier family 4 member 1 (Diego blood group))
- CHAT (choline O-acetyltransferase)
- DNAJB1 (DnaJ heat shock protein family (Hsp40) member B1)
- POU2F3 (POU class 2 homeobox 3)
- OLIG2 (oligodendrocyte transcription factor 2)
- IL1B (interleukin 1 beta)
- ABCC4 (ATP binding cassette subfamily C member 4 (PEL blood group))
- SPTB (spectrin beta, erythrocytic)
- CASP2 (caspase 2)
- UBE2K (ubiquitin conjugating enzyme E2 K)
- EPB41 (erythrocyte membrane protein band 4.1)
- CFD (complement factor D)
- EIF2S1 (eukaryotic translation initiation factor 2 subunit alpha)
- MAPK8 (mitogen-activated protein kinase 8)
- CLDN5 (claudin 5)
- GAD2 (glutamate decarboxylase 2)
